# NSL complex

Organism: Homo sapiens
Source: Harmonizome dataset GO Cellular Component Annotations 2023
Set type: cellular component
Association: gene-cellular component associations from curated gene annotations
Measurement: association by literature curation

A histone acetyltransferase complex that catalyzes the acetylation of a histone H4 lysine residues at several positions. In human, it contains the catalytic subunit MOF, NSL1/KIAA1267, NSL2/KANSL2, NSL3/KANSL3, MCRS1, PHF20, OGT1, WDR5 and HCF1. (Gene Ontology, GO_0044545)

Genes (11):
- HCFC1 (host cell factor C1)
- KANSL1 (KAT8 regulatory NSL complex subunit 1)
- KANSL1L (KAT8 regulatory NSL complex subunit 1 like)
- KANSL2 (KAT8 regulatory NSL complex subunit 2)
- KANSL3 (KAT8 regulatory NSL complex subunit 3)
- KAT8 (lysine acetyltransferase 8)
- MCRS1 (microspherule protein 1)
- OGT (O-linked N-acetylglucosamine (GlcNAc) transferase)
- PHF20 (PHD finger protein 20)
- PHF20L1 (PHD finger protein 20 like 1)
- WDR5 (WD repeat domain 5)

Link: http://amigo.geneontology.org/amigo/term/GO:0044545
